Organism: Homo sapiens
Source: ChEA3 tissue library, heart
Content: genes co-expressed with the factor in samples of this tissue

Co-expressed genes (300):
ZNF74, MTA3, NLE1, PFAS, PLCXD1, ACAP1, PIF1, DBF4B, NFRKB, ZNF589, ACOXL, SECISBP2, MORN1, KATNAL2, INCENP, CMSS1, NET1, CREB3L4, WDR27, HPS4, KDM2B, DUSP16, CEP43, CBFA2T2, PDCD11,
MAPKAPK5, LIG1, PAK1, ZNF346, ZNF496, SETDB1, XRCC3, PAXIP1, PATZ1, MTF2, THOC1, PDE9A, CAD, PHLPP1, RSL1D1, CNNM3, TRAIP, CLNS1A, SSRP1, CCDC120, GCN1, TDP1, ZNF101, PRMT1, UBR5,
MBTD1, RRP1B, FLVCR1, ZRANB3, SLC25A13, ZNF250, CEBPZ, NUP88, S100PBP, TUT4, AMBRA1, TRERF1, DZANK1, NAT10, MAP3K9, LLGL2, NUP160, GEMIN5, PRPF4, COP1, PLEKHH1, RPS6KA1, FUBP1, DEPDC5, GTF3C1,
N4BP3, CELF1, CHAF1B, POC1A, NELFA, CHD4, ERBB3, MED12, MED28, MAP3K4, CNOT10, GTF3C3, ZNRF3, PLEKHG6, METTL9, KIN, HIP1, CPSF6, WDR75, EXOC2, ELP3, TRIM28, UBE2O, DNMT3A, CHEK2,
POLA2, CECR2, EXOSC2, CCAR2, KIF2C, POLR1B, BCL2L11, CACNA2D2, GTF2IRD1, PARN, ZNF212, PLS1, LAS1L, NUP205, PTBP2, DHX34, HACE1, SPICE1, POLDIP3, FANCA, NHEJ1, ADD2, ORC1, HNRNPLL, KLHDC4,
NOLC1, UBXN7, CCDC150, GLMN, HROB, TLE1, TRNAU1AP, QARS, TFAM, ZNF431, MCM2, TXLNG, LEMD3, KDM1A, POLR3D, POLE2, ZNF326, SMARCA4, DRAXIN, TCF3, CEP89, CAMSAP1, REPS1, SNRPD2, PDE6B,
ZNF426, FGD1, CTPS2, SENP2, DHTKD1, B3GALNT2, DNM1, HSPA4, GGT1, TGIF2, CHD8, FANCE, CNTROB, HNRNPC, HINFP, SF3B2, C12orf43, PPAN, TOP1MT, KHDRBS1, GART, MSH6, GALNT8, ACTR5, RNASEH2A,
GPC2, MIOS, OXNAD1, ZNF197, USP9X, ZNF3, PGAM5, GON4L, NOM1, SYAP1, SBK1, UNG, MAP7, RTKN, PMS1, RECQL5, ZNF696, PIPOX, LMNB1, SNRNP200, NCAPG2, RCOR2, ARHGEF11, PHF12, SIRT1,
UBE2K, KCTD3, NCBP1, RAPGEFL1, SPOUT1, LMNB2, GPRASP3, TTLL4, ZFP14, DDX11, HTT, AFMID, THOC6, PALD1, OFD1, DAZAP1, NDE1, DROSHA, SHMT1, KDM4C, CEP95, GABPB1, P2RX4, EIF3L, MCM7,
HAUS8, TTC12, MMS19, CNTRL, CHD6, NUP210, ZKSCAN5, RBFOX3, THOC5, GDAP1, BCAS4, YEATS2, HSP90AB1, U2SURP, DALRD3, PAN3, IFT140, NAA16, LINC02210, TMCO6, ZNF202, USP22, SEMA4C, UMPS, FANCD2,
THRAP3, POLR3E, PTPRA, BCL2L12, FBL, INTS8, DLGAP3, IGDCC4, PLCG1, DPF1, POLR2D, GFOD2, CDC25A, INAVA, MRPL42, TTF2, DIDO1, SAE1, LUC7L, UBE2C, SUPT20H, IMPDH2, RNF44, AUTS2, SMYD4,
HMGB3, RGS12, EHMT2, ANGEL2, GMPS, CABIN1, RBM26, ATF7IP, STK35, ZNF445, ANAPC1, ARHGAP19, TMC4, PHF20, CACHD1, PDCD7, XPO7, MAD1L1, TERF2, PWWP2A, ZNF649, CEP44, ZSWIM5, ZMYND8, FGFR4

Transcription factor: TFAP4 (transcription factor AP-4)
